Rubella virus strain BRD1: curated Gene Ontology annotations
Source: UniProt-GOA
Evidence codes: ISS sequence or structural similarity

5'-3' RNA polymerase activity (molecular function, GO:0034062)
- Q6X2U4 (Non-structural polyprotein p200): enables, ISS

ATP hydrolysis activity (molecular function, GO:0016887)
- Q6X2U4: enables, ISS

ribonucleoside triphosphate phosphatase activity (molecular function, GO:0017111)
- Q6X2U4: enables, ISS

host cell Golgi membrane (cellular component, GO:0044178)
- Q6X2U3 (Structural polyprotein): located in, ISS

host cell cytoplasm (cellular component, GO:0030430)
- Q6X2U4: located in, ISS

host cell membrane (cellular component, GO:0033644)
- Q6X2U4: located in, ISS

host cell mitochondrion (cellular component, GO:0033650)
- Q6X2U3: located in, ISS

virion membrane (cellular component, GO:0055036)
- Q6X2U3: located in, ISS
